# Seh1-associated complex (GO:0035859)

Organism: Mus musculus
Source: miEAA, GO Annotations indirect mature

microRNAs (9):
mmu-miR-669e-5p, mmu-miR-664-3p, mmu-miR-343, mmu-miR-342-3p, mmu-miR-3473c, mmu-miR-377-3p, mmu-miR-544-5p, mmu-miR-3470a, mmu-miR-24-3p
